# MP:0001954 respiratory distress

Organism: Mus musculus
Source: Enrichr library MGI Mammalian Phenotype 2017
Set type: genes associated with a phenotype

Genes (174):
Pex5 Crb3 Dnah5 Elk3 Nabp2 Chst11 Timp3 Tshz1 Fgf9 Sox2 Mn1 Rb1 Nedd4l Hspa5 Epas1 Ror2 Ror1 Bpnt2 Sox6 Prop1 Acan Prox1 Tlx3 Mycbp2 Phox2a Nos3
Dscam Tgfb3 Tcof1 Scg5 Fkbp8 Sftpb Sox5 Grin1 Efemp2 Ptpn6 Egr2 Ndufs4 Fbln1 Col5a2 Hck Fkbp1a Hey2 Srrm4 Lactb2 Hoxa5 Gpr4 Dcc Slc27a4 Scnn1a Fbxw8
Jag2 Tnni3 Trps1 Dvl3 Slit3 Col2a1 Tbx22 Cul7 Cyp1a2 Tbx18 Tubb2b Ldb3 Scn8a Gorab Inppl1 Ackr3 Fgfr2 Slc6a9 Fgfrl1 Gnas Crhr1 Gad1 Clec1b Hoxb4 Tph1
Sp7 Pax9 Smpd3 Zfand5 Cyp26b1 Tcf15 Cdkn1c Abca3 Zeb1 Lmod2 Mtm1 Aldh1a3 Smpd1 Fendrr Nr3c1 Dlx5 THUMPD3-AS1 Dgkd Tshz3 Pex10 Kdm6a Eng Ndst1 Grem1 Sim2
Nfib Msx1 Disp1 Dmrt2 Ndn E2f3 Phf14 Adgrf5 Sulf2 Mycn Igf2r Nkx3-2 Stk40 Tgfb2 Mapk6 Kcnj2 Mafb Vegfa Lamc2 Cc2d1a Ednrb Kl Adam17 Myf6 Pkd1
Pds5a Itga9 Ltbp4 Dbt Prdm16 Hoxb2 Lpcat1 Sox9 Gli3 Adamtsl2 Dsg3 Mmut Scn2a Cpeb4 Col4a1 Egfr Thrb Dach1 Col1a1 Sfn Npas3 Dlg1 Pex13 Scn4a Plagl1
Ascl1 Fgfr3 Foxg1 Mdfi Neu1 Cebpa Man1a2 Dlx2 Slc5a3 Tcf21 Mecp2 Bsg Abca1 Tpp1 Fbn1 Ryr1 Fstl1 Ptges3 Prrx1 Foxf1 Pax3 Pds5b Tubb3
